# antimicrobial humoral response

Organism: Rattus norvegicus
Source: Gene Ontology annotations
Aspect: biological process
Evidence codes: IBA biological aspect of ancestor; IEA electronic annotation; ISO sequence orthology

An immune response against microbes mediated through a body fluid. Examples of this process are seen in the antimicrobial humoral response of Drosophila melanogaster and Mus musculus.

Genes annotated directly (5):
- Bcl3 (BCL3, transcription coactivator): acts upstream of or within, ISO
- Colec11 (collectin sub-family member 11): involved in, ISO
- Cst9l (cystatin 9-like): involved in, IBA; ISO
- Cstdc2 (cystatin domain containing 2): involved in, IBA
- F2rl1 (F2R like trypsin receptor 1): involved in, IEA; ISO

Further genes annotated to more specific terms (143):
- Adm (adrenomedullin)
- Ang (angiogenin)
- App (amyloid beta precursor protein)
- B2m (beta-2 microglobulin)
- Bpifa1 (BPI fold containing family A, member 1)
- Bpifa5 (BPI fold containing family A, member 5)
- Calca (calcitonin-related polypeptide alpha)
- Camp (cathelicidin antimicrobial peptide)
- Ccl1 (C-C motif chemokine ligand 1)
- Ccl11 (C-C motif chemokine ligand 11)
- Ccl12 (C-C motif chemokine ligand 12)
- Ccl17 (C-C motif chemokine ligand 17)
- Ccl19 (C-C motif chemokine ligand 19)
- Ccl2 (C-C motif chemokine ligand 2)
- Ccl20 (C-C motif chemokine ligand 20)
- Ccl21 (C-C motif chemokine ligand 21)
- Ccl24 (C-C motif chemokine ligand 24)
- Ccl25 (C-C motif chemokine ligand 25)
- Ccl27 (C-C motif chemokine ligand 27)
- Ccl28 (C-C motif chemokine ligand 28)
- Ccl3 (C-C motif chemokine ligand 3)
- Ccl4 (C-C motif chemokine ligand 4)
- Ccl5 (C-C motif chemokine ligand 5)
- Ccl6 (C-C motif chemokine ligand 6)
- Ccl7 (C-C motif chemokine ligand 7)
- Cx3cl1 (C-X3-C motif chemokine ligand 1)
- Cxcl1 (C-X-C motif chemokine ligand 1)
- Cxcl10 (C-X-C motif chemokine ligand 10)
- Cxcl11 (C-X-C motif chemokine ligand 11)
- Cxcl12 (C-X-C motif chemokine ligand 12)
- Cxcl13 (C-X-C motif chemokine ligand 13)
- Cxcl14 (C-X-C motif chemokine ligand 14)
- Cxcl2 (C-X-C motif chemokine ligand 2)
- Cxcl3 (C-X-C motif chemokine ligand 3)
- Cxcl6 (C-X-C motif chemokine ligand 6)
- Cxcl9 (C-X-C motif chemokine ligand 9)
- Dao (D-amino-acid oxidase)
- Defa24 (defensin alpha 24)
- Defa3 (defensin alpha 3)
- Defa31 (defensin alpha 31)
- Defa5 (defensin alpha 5)
- Defa6 (defensin alpha 6)
- Defa8 (defensin alpha 8)
- Defa9 (defensin alpha 9)
- Defal1 (defensin alpha-like 1)
- Defb1 (defensin beta 1)
- Defb14 (defensin beta 14)
- Defb21 (defensin beta 21)
- Defb22 (defensin beta 22)
- Defb4 (defensin beta 4)
- Defb43 (defensin beta 43)
- Defb5 (defensin beta 5)
- Dmbt1 (deleted in malignant brain tumors 1)
- Elane (elastase, neutrophil expressed)
- ENSRNOG00000070986
- F2 (coagulation factor II, thrombin)
- Fam3a (FAM3 metabolism regulating signaling molecule A)
- Fam3d (FAM3 metabolism regulating signaling molecule D)
- Fau (FAU ubiquitin like and ribosomal protein S30 fusion)
- Fga (fibrinogen alpha chain)
- Fgb (fibrinogen beta chain)
- Galp (galanin-like peptide)
- Gapdh (glyceraldehyde-3-phosphate dehydrogenase)
- H2bc12 (H2B clustered histone 12)
- H2bc12l1 (H2B clustered histone 12 like 1)
- H2bc14 (H2B clustered histone 14)
- H2bc18 (H2B clustered histone 18)
- H2bc21 (H2B clustered histone 21)
- H2bc27 (H2B clustered histone 27)
- H2bc3 (H2B clustered histone 3)
- H2bc4 (H2B clustered histone 4)
- H2bc6 (H2B clustered histone 6)
- H2bc8 (H2B clustered histone 8)
- H2bc9 (H2B clustered histone 9)
- H2bcl1 (H2B clustered histone like 1)
- H2bcl2 (H2B clustered histone like 2)
- H3c13 (H3 clustered histone 13)
- H3c15 (H3 clustered histone 15)
- Hamp (hepcidin antimicrobial peptide)
- Hist1h2bg (histone cluster 1, H2bg)
- Hist1h2bo (histone cluster 1 H2B family member O)
- Hist1h2bq (histone cluster 1 H2B family member Q)
- Hist3h2ba (histone cluster 3, H2ba)
- Hmgn2 (high mobility group nucleosomal binding domain 2)
- Hrg (histidine-rich glycoprotein)
- Hrgl1 (histidine-rich glycoprotein like 1)
- Igg-2a (gamma-2a immunoglobulin heavy chain)
- Igh-6 (immunoglobulin heavy chain 6)
- Il36rn (interleukin 36 receptor antagonist)
- Jchain (joining chain of multimeric IgA and IgM)
- Klk5 (kallikrein related-peptidase 5)
- Klk7 (kallikrein-related peptidase 7)
- Leap2 (liver enriched antimicrobial peptide 2)
- Lgals3 (galectin 3)
- Lgals4 (galectin 4)
- LOC100361866 (eosinophil cationic protein-like)
- LOC120097727 (uncharacterized LOC120097727)
- LOC134485743 (peptidoglycan recognition protein 3-like)
- Lpo (lactoperoxidase)
- Ltf (lactotransferrin)
- Mmp7 (matrix metallopeptidase 7)
- Np4 (defensin NP-4 precursor)
- Nppb (natriuretic peptide B)
- Npy (neuropeptide Y)
- Pf4 (platelet factor 4)
- Pglyrp1 (peptidoglycan recognition protein 1)
- Pglyrp3 (peptidoglycan recognition protein 3)
- Pglyrp4 (peptidoglycan recognition protein 4)
- Pla2g1b (phospholipase A2 group IB)
- Pla2g6 (phospholipase A2 group VI)
- Ppbp (pro-platelet basic protein)
- Rarres2 (retinoic acid receptor responder 2)
- Ratnp-3b (defensin rat NP-3 precursor)
- Reg1a (regenerating family member 1 alpha)
- Reg3a (regenerating islet-derived 3 alpha)
- Reg3b (regenerating family member 3 beta)
- Reg3g (regenerating family member 3 gamma)
- Rnase3 (ribonuclease A family member 3)
- Rnase4 (ribonuclease A family member 4)
- Rnase6 (ribonuclease A family member 6)
- Rpl39 (ribosomal protein L39)
- Rps19 (ribosomal protein S19)
- S100a9 (S100 calcium binding protein A9)
- Semg1 (semenogelin 1)
- Slpi (secretory leukocyte peptidase inhibitor)
- Spon2 (spondin 2)
- Sprr2a (small proline rich protein 2A)
- Tac1 (tachykinin, precursor 1)
- Tf (transferrin)
- Tslp (thymic stromal lymphopoietin)
- Vip (vasoactive intestinal peptide)
- Wap (whey acidic protein)
- Wfdc10a (WAP four-disulfide core domain 10A)
- Wfdc12 (WAP four-disulfide core domain 12)
- Wfdc15b (WAP four-disulfide core domain 15B)
- Wfdc16 (WAP four-disulfide core domain 16)
- Wfdc18 (WAP four-disulfide core domain 18)
- Wfdc2 (WAP four-disulfide core domain 2)
- Wfdc21 (WAP four-disulfide core domain 21)
- Wfdc3 (WAP four-disulfide core domain 3)
- Wfdc5 (WAP four-disulfide core domain 5)
- Wfdc9 (WAP four-disulfide core domain 9)
- Xcl1 (X-C motif chemokine ligand 1)

Identifier: GO:0019730
Parent terms: is a humoral immune response; is a defense response to symbiont
Child terms with annotated genes: antibacterial humoral response (57); antifungal humoral response (3); antimicrobial humoral immune response mediated by antimicrobial peptide (115)
